Organism: Homo sapiens
Source: DSigDB
Evidence: ChEMBL activity

Targets (1):
- CYP3A4 (cytochrome P450 family 3 subfamily A member 4): Potency 6309.6 nM

Compound: THIOPENTAL SODIUM
